Organism: Caenorhabditis elegans
Source: WormBase anatomy annotations

Genes expressed here (57):
- acr-12 (AcetylCholine Receptor): WBPaper00042180
- acr-14 (AcetylCholine Receptor): enriched, WBPaper00065841 | uncertain, WBPaper00050949
- acr-15 (Acetylcholine receptor subunit alpha-type acr-15): WBPaper00030839 | enriched, WBPaper00065841
- alr-1 (Homeobox ARX homolog alr-1): WBPaper00025052 | enriched, WBPaper00065841
- atg-13 (Autophagy-related protein 13 homolog): WBPaper00033109
- cdh-4 (Cadherin-4): WBPaper00040906
- cle-1 (Collagen alpha-1(XVIII) chain;Endostatin domain-containing protein;Fibronectin type-III domain-containing protein): WBPaper00004615 | enriched, WBPaper00065841
- dsh-1 (DiSHevelled related): WBPaper00041941
- F47B8.3 (Glutaredoxin domain-containing protein): WBPaper00031532
- F55C12.4 (uncharacterized protein): WBPaper00025141; WBPaper00030839 | enriched, WBPaper00065841
- flp-11 (SPLDEEDFAPESPLQ-amide): WBPaper00024197 | enriched, WBPaper00065841
- gar-3 (Muscarinic acetylcholine receptor gar-3): WBPaper00029114 | enriched, WBPaper00065841
- gpr-158 (G-protein coupled receptors family 3 profile domain-containing protein): WBPaper00030839
- hmr-1 (Cadherin-related hmr-1): WBPaper00005031
- inx-14 (Innexin-14): WBPaper00034741
- inx-3 (Innexin-3): WBPaper00034741
- lgc-46 (putative ligand-gated ion channel 46): WBPaper00030839
- lin-14 (Protein lin-14): WBPaper00041184
- lin-17 (Frizzled-4): WBPaper00041941 | enriched, WBPaper00065841
- lin-29 (C2H2-type domain-containing protein;Zinc finger transcription factor lin-29): partial, WBPaper00055982
- lin-4 (ncRNA): WBPaper00041184
- mab-9 (T-box protein 12): WBPaper00025141; WBPaper00030839; WBPaper00031616 | enriched, WBPaper00065841
- mdl-1 (Mad-like protein 1): WBPaper00057155
- mec-12 (Detyrosinated tubulin alpha-3 chain): WBPaper00030839
- mod-1 (Serotonin-gated chloride channel mod-1): WBPaper00041535 | enriched, WBPaper00065841
- nanp-1 (Phosphoglycolate phosphatase): WBPaper00025141; WBPaper00030839 | enriched, WBPaper00065841
- npr-1 (Neuropeptide receptor npr-1): WBPaper00005512 | enriched, WBPaper00065841
- nssp-84 (neuronal small secreted protein): WBPaper00031532 | enriched, WBPaper00065841
- ntc-1 (Nematocin): WBPaper00041684
- oig-1 (Immunoglobulin domain-containing protein oig-1): WBPaper00046950; WBPaper00048563 | enriched, WBPaper00065841 | uncertain
- pat-3 (Integrin beta pat-3): WBPaper00056803
- pde-4 (Phosphodiesterase;putative 3',5'-cyclic-AMP phosphodiesterase pde-4): partial, WBPaper00053207
- riok-1 (Serine/threonine-protein kinase RIO1): WBPaper00045385
- rpy-1 (43 kDa receptor-associated protein of the synapse homolog): WBPaper00025141; WBPaper00030839
- rskd-1 (PX domain-containing protein): WBPaper00005281
- ser-2 (G-protein coupled receptors family 1 profile domain-containing protein;Tyramine receptor Ser-2): WBPaper00042221 | enriched, WBPaper00065841
- snf-11 (Transporter): WBPaper00024600
- srsx-30 (G-protein coupled receptors family 1 profile domain-containing protein): WBPaper00053510
- syg-1 (Ig-like domain-containing protein;Synaptogenesis protein syg-1): WBPaper00030839 | enriched, WBPaper00065841
- tiam-1 (DH domain-containing protein): WBPaper00041074 | enriched, WBPaper00065841
- tns-1 (Tensin homolog): WBPaper00056803
- unc-14 (RUN domain-containing protein): WBPaper00002845; WBPaper00028376
- unc-25 (Glutamate decarboxylase;Glutamate decarboxylase 1): WBPaper00001759 | enriched, WBPaper00065841
- unc-3 (Transcription factor unc-3): WBPaper00003083 | enriched, WBPaper00065841
- unc-30 (Homeobox domain-containing protein;Homeobox protein unc-30): WBPaper00002082 | enriched, WBPaper00065841
- unc-32 (V-type proton ATPase 116 kDa subunit a 1): WBPaper00004601
- unc-40 (Netrin receptor unc-40): WBPaper00002571
- unc-41 (Putative stoned B-like protein): WBPaper00041308 | enriched, WBPaper00065841
- unc-5 (Netrin receptor unc-5): WBPaper00003924 | enriched, WBPaper00065841
- unc-51 (Serine/threonine-protein kinase unc-51): WBPaper00002845; WBPaper00028376
- unc-55 (Nuclear hormone receptor unc-55): WBPaper00003317; WBPaper00050135; WBPaper00053207 | enriched, WBPaper00065841
- unc-63 (Acetylcholine receptor subunit alpha-type unc-63): WBPaper00024530
- unc-7 (Innexin;Innexin unc-7): WBPaper00033138
- unc-8 (Degenerin unc-8): WBPaper00002646 | enriched, WBPaper00065841
- unc-9 (Innexin;Innexin unc-9): WBPaper00034741
- wrk-1 (Ig-like domain-containing protein): uncertain
- zag-1 (Zinc finger E-box-binding homeobox protein zag-1): WBPaper00055360 | enriched, WBPaper00065841

Genes expressed here: enriched, WBPaper00065841 (580):
aat-3 abhd-14 abt-1 abts-3 acc-1 acc-3 acc-4 ace-3 acr-17 acr-18 acr-19 acr-2 acr-20 acr-24 acr-9 acs-1 acs-2 acy-4 aex-2 agr-1 AH9.6 aman-1 anp-1 anr-35 arcp-1
asic-1 asp-9 atic-1 B0024.3 B0198.2 B0198.3 B0563.18 bar-1 bnc-1 C01G5.25 C02B10.3 C04E12.5 C05B5.4 C05C12.6 C06E7.2 C08G9.1 C09G1.4 C10A4.3 C13A2.12 C14A11.5 C15C8.5 C15F1.2 C17H11.1 C18B2.2 C18G1.1
C24H12.2 C26D10.6 C26G2.2 C29H12.6 C32B5.6 C34B2.9 C34C12.1 C34E11.2 C37C3.11 C42D4.13 C42D8.1 C42D8.9 C44H4.6 C45G9.8 C46C2.2 C46F4.3 C47E12.12 C47E8.3 C50C3.5 C50D2.6 C50E3.6 C54G7.1 C54H2.6 C56G2.4 cah-2
cal-2 cal-8 cca-1 ccb-2 CD4.1 cdk-14 ceh-13 ceh-22 ceh-27 cest-10 cest-19 cha-1 cho-1 clc-3 clc-7 clec-250 clec-252 clh-1 cog-1 col-130 cpd-2 cpna-5 crb-3 ctbp-1 cutl-19
cwn-2 cyts-1 D1022.2 D1022.9 D1079.1 D2007.2 daf-38 dbd-9 dbl-1 deg-1 del-1 del-9 dmsr-4 dmsr-5 dop-1 dop-2 dop-3 dve-1 dyc-1 dyf-6 dzpr-1 E04F6.10 eff-1 EGAP1.1 EGAP4.1
egl-23 egl-47 egl-5 egl-6 elt-1 epac-1 exp-1 F02A9.1 F02A9.7 F02D8.4 F08D12.12 F08F3.1 F08G5.19 F08G5.3 F09F7.5 F09F9.5 F11C1.10 F11C1.4 F13E9.11 F13H10.1 F14B4.1 F14B8.5 F15G9.6 F19G12.2 F21A9.1
F21A9.2 F21C10.7 F21D12.3 F22F1.2 F23H12.7 F26D11.2 F26E4.3 F27B3.6 F28E10.1 F29B9.12 F31B12.3 F31F7.2 F32D1.3 F36A2.12 F36A2.14 F36D3.16 F36D4.4 F36G3.3 F38B6.6 F38G1.3 F40A3.1 F40A3.6 F40A3.7 F45D3.2 F46A8.1
F46A8.11 F46A8.9 F46C5.2 F46C5.4 F46F3.3 F47D12.3 F47F2.1 F52A8.3 F53F8.6 F54B3.2 F54B3.4 F54E12.2 F54E4.4 F54F12.2 F55C10.5 F56A11.4 F57B1.5 F58F9.1 F59A7.14 F59B8.1 faxc-1 fbxa-43 fbxb-67 fbxb-69 fbxb-70
fbxc-53 flp-15 flp-18 flp-19 flp-22 flp-24 flp-7 fmi-1 fmil-1 fozi-1 frpr-16 frpr-19 frpr-2 frpr-3 frpr-4 frpr-5 frpr-6 frpr-7 frpr-9 gab-1 gar-1 gar-2 gbb-1 gbb-2 gcy-34
gem-4 git-1 glb-13 glb-14 glb-15 glb-22 glb-32 glb-7 glb-8 glc-2 glna-3 glr-1 glr-2 glr-5 gnrr-1 gnrr-4 gon-1 gopc-1 gtnt-3 gtnt-48 H01G02.3 H08M01.1 H14E04.2 H14E04.3 H23N18.6
H35B03.1 H43I07.4 hecw-1 hex-1 him-6 his-70 hot-1 hot-2 hot-6 hot-8 hot-9 igcm-1 iglr-1 ilys-4 ins-17 inx-1 K01A11.1 K01A11.8 K01A6.6 K02G10.5 K03H6.5 K04C1.3 K04D7.6 K06A4.2 K07C11.7
K07G5.4 K09E4.4 K09F6.10 K09F6.13 K09F6.14 K09F6.15 K09F6.6 K09F6.9 K09H9.9 K10H10.6 kvs-1 let-756 lev-1 lev-10 lgc-31 lgc-33 lgc-35 lgc-37 lgc-38 lgc-39 lgc-4 lgc-42 lgc-47 lgc-49 lgc-50
lgc-55 lgc-57 lgc-9 lim-4 lin-18 lin-39 linc-165 lip-1 lir-3 lron-14 lron-5 lron-6 lurp-1 M03E7.1 M03F8.6 M05B5.3 M28.4 M60.7 M7.12 mab-5 madd-4 magu-2 marc-5 max-1 mboa-7
mct-6 mctp-1 mec-1 mec-9 mgl-1 mgl-2 mig-1 mig-13 mihp-1 mihp-2 mks-3 mlt-9 molo-1 mom-5 mutd-1 nac-3 ncam-1 ncs-6 ncx-4 ndnf-1 nep-26 neto-1 nhr-15 nhr-158 nlp-11
nlp-13 nlp-14 nlp-15 nlp-21 nlp-48 nlp-52 nlp-55 nlp-58 nlp-61 nlp-68 nlp-7 nlp-78 nlp-8 nlp-81 nlp-88 nlp-9 nlp-91 nlr-1 npr-19 npr-2 npr-24 npr-25 npr-29 npr-30 npr-37
npr-4 npr-7 nrx-1 nssp-12 nssp-16 nssp-19 nssp-20 nssp-3 nssp-33 nssp-35 nssp-43 nssp-44 nssp-51 nssp-52 nssp-7 nssp-73 nssp-78 nssp-80 odr-2 oig-4 oig-5 pax-2 pde-1 pes-4 poml-2
pry-1 ptrg-1 pugs-6 pxn-1 R05D7.3 R07D5.2 R07E4.1 R10E11.5 R10E11.6 R10E12.2 R10F2.4 R10H10.4 R12G8.1 R53.8 rhgf-1 rig-5 rilp-1 rnp-9 rrc-1 rskn-1 sad-1 scd-2 sdpn-1 seb-3 sel-8
sem-4 ser-4 shw-1 shw-3 slc-36.2 slc-9B.2 smd-1 smp-1 smp-2 smvt-1 sng-1 snn-1 sod-4 sol-1 sox-3 spi-4 sprr-1 spv-1 srab-14 srb-16 srb-17 srh-271 srlf-17 srlf-7 srm-6
sro-1 srsx-16 srt-53 sru-26 sto-2 sto-6 str-155 sulp-2 syg-2 sym-3 T01G5.6 T05E11.7 T05F1.8 T05H10.1 T06F4.1 T07D10.1 T13A10.2 T13H5.1 T19C3.3 T19C4.5 T20B3.14 T22F3.11 T23G4.2 T24D5.2 T25B9.3
T27E4.1 T28D6.4 T28D6.5 tag-180 tag-4 talp-3 tbc-19 ten-1 tlp-1 tmc-1 tmc-2 tpan-1 trp-1 trp-2 trpa-2 tsp-13 tsp-7 ttbk-5 ttr-39 ttr-52 twk-13 twk-17 twk-23 twk-29 twk-30
twk-35 twk-39 twk-40 twk-43 twk-46 twk-48 twk-49 twk-7 txt-13 ugt-57 ugt-65 unc-129 unc-17 unc-29 unc-4 unc-42 unc-46 unc-47 unc-49 unc-62 unc-76 unc-77 unc-80 unc-82 vab-23
VM106R.1 vpat-1 W05E10.5 W07E11.1 W10C4.1 Y105E8A.1 Y119C1B.3 Y22D7AR.12 Y34B4A.10 Y37E11AL.1 Y37F4.1 Y39B6A.7 Y39E4A.1 Y40C5A.4 Y41E3.7 Y45G5AM.6 Y46D2A.1 Y47A7.2 Y53F4B.12 Y53F4B.27 Y53F4B.51 Y54E2A.10 Y54G11A.1 Y54G2A.21 Y57G11C.20
Y64G10A.7 Y67D8C.9 Y69A2AR.11 Y70D2A.5 Y73E7A.3 Y92H12BL.4 ZC155.2 ZC21.6 ZC434.3 ZC581.3 zig-10 zig-5 zig-8 ZK1067.4 ZK121.2 ZK54.3 ZK622.5 ZK673.11 ZK673.5 ZK742.6 ZK757.2 ZK792.4 ZK816.1 ZK849.1 ZK930.7
zmp-5 ztf-14 ztf-26 zyx-1 zzz-1

Further genes annotated to more specific terms (173):
21ur-12572, aqp-2, arrd-17, B0416.3, bath-37, btbd-10, C11E4.8, cebp-1, ced-10, ceh-100, ceh-18, ceh-20, ceh-21, ceh-30, ceh-38, ceh-39, ceh-41, ceh-44, ceh-48, ceh-58, ceh-74, ceh-75, ceh-82, ceh-88, ceh-89,
chdp-1, ckb-3, ckr-2, cox-7C, crim-1, ctc-2, ctc-3, D1044.6, D2023.3, del-8, des-2, dkf-1, E04F6.9, ears-1, eat-6, exp-2, F11D5.1, F13D12.8, F13E6.1, F15G9.1, F18A11.5, F22B5.4, F22B7.9, F25B5.3, F26F12.8,
F32B4.5, F36G3.2, F38B2.4, F39B3.7, F43C9.2, F45E1.1, F46A8.13, F52D10.2, F53E4.1, F54H12.7, fat-1, flp-3, flp-9, frm-1, glt-1, gly-12, gpa-10, gst-39, H38K22.9, hil-1, hosl-1, hpo-28, hrpu-2, hsp-25, hsp-70,
ida-1, ifb-1, ina-1, inpp-1, jac-1, K09F5.1, kcc-2, kin-20, lars-2, lec-1, lect-2, lep-5, lev-11, lgc-12, lin-1, lin-2, lin-41, lin-45, linc-7, lntl-1, lrch-1, M04F3.4, mab-21, mab-3, max-2,
mboa-1, mgl-3, mps-1, mrpl-24, msa-1, mua-3, nas-29, nmgp-1, nosr-1, npr-26, npr-27, npr-6, nssp-15, nssp-32, nssp-53, nssp-57, nssp-58, nsy-7, pccb-1, pck-1, pck-2, pdhk-2, pfn-1, pha-1, plc-1,
plp-1, prk-1, ptr-6, qui-1, R05G6.10, rab-37, rps-20, sbt-1, ser-3, ser-7, shk-1, snb-1, snt-2, snt-4, sptf-2, srr-4, T01C1.4, T01G1.2, T01G6.1, T07F12.4, T10B10.4, T10B5.4, T19H5.4, T23F2.3, tent-5,
twk-12, tyra-2, ubq-1, ugtp-1, unc-115, unc-18, unc-54, unc-57, unc-70, vab-3, vab-9, W03G11.4, Y32H12A.1, Y41C4A.17, Y43F8B.2, Y51H7C.3, Y53F4B.45, Y72A10A.1, zip-2, ZK1320.13, ZK380.6, ZK384.7, ZK652.8

Structure: VD neuron
Neuron class of thirteen motoneurons, with cell bodies in the ventral cord, which innervate ventral muscles. Each cell has an anteriorly directed process emanating from its cell body.
Identifier: WBbt:0005303
Parent terms: is a GABAergic neuron; is a motor neuron
Child terms with annotated genes: VD13 (103); VD12 (378); VD11 (166); VD10 (165); VD9 (165); VD8 (165); VD7 (176); VD6 (177); VD5 (177); VD4 (176); VD3 (176); VD2 (105); VD1 (102)
